Transcription factor: RELB (RELB proto-oncogene, NF-kB subunit)
Species: Homo sapiens
Database: ChEA3 tissue library, osteoblast
Content: genes co-expressed with the factor in samples of this tissue

Co-expressed genes (300):
NFKB2, NFKBIE, IFITM1, LY6E, CD82, ABHD8, IRF7, ETNK2, UQCRFS1P1, NINJ1, EIF4BP7, NFKBIA, GPN2, SAMHD1, UBE2L6, IP6K2, TMEM205, SIPA1, SELENOO, AKR1B1, GSDMD, TAP1, BAX, IFIH1, FUZ,
CXCL1, FCMR, GYPC, H1-10, PLSCR1, IFI6, PHYHD1, NAT14, TNIP1, CTD-2576F9.1, OAS1, CLMN, CCDC85B, CPXM1, GPX1P1, H2BC19P, PIM3, SLC25A28, CMPK2, CCL2, CSF3, GMPR2, SLC15A3, MAP4K2, CITED4,
GMPR, PEX14, BTN3A2, EBI3, FAH, DNPEP, HLA-B, XAB2, SP110, PTOV1, IFI35, RPL13, PSMB9, GALK1, SPSB3, ING4, ZNF385A, ZNF581, SDR39U1, APOBEC3F, TRIM69, GUCY2D, APBB1, PHLDB3, DENND2A,
CXCL5, CPT1C, IRAK2, IRF3, TRAF7, SYNGR1, ART5, POU2F2, MX2, AGPAT2, HHEX, APBA3, AAMP, H1-0, AUP1, CNPY3, RCCD1, DNM1, CTU1, KCNIP3, IFITM3, PSMB8, CASP1, RAB38, SUGP1,
SPATC1L, RSAD2, SH3BP1, JAGN1, RNF114, RTP4, TRABD, IL32, DHPS, EIF3G, PIM2, BIRC3, THOC5, ZFYVE19, WTAP, SHFL, DHRS1, SHISA5, MED29, PYCARD, BEX3, CYBA, NCBP2AS2, VRK3, CYP2S1,
PRKD2, RING1, IFIT3, HERC6, PICK1, NECAB3, RPS9, RPL28, TARBP2, CIAO3, ZNF219, ATG4B, MDK, TMEM132A, IRF9, SLC22A4, CMBL, UCKL1, INO80B, MX1, ACADS, HLA-F, AGTRAP, UBALD1, IL22RA1,
STXBP2, TRIM14, OTUB1, HDAC1, YDJC, IFIT1, B2M, EEF1A1P6, E2F4, RPL18A, TCEA2, JADE2, MAEA, USF1, CUEDC2, TRIM21, TCF21, TUSC2, IFIT2, TLE5, TNFRSF10C, MCAT, PF4V1, PIDD1, NOP53,
MVB12A, SFRP1, ARAP3, PPP1R35, ZNF414, ZC3H12A, SP100, CUTA, MRPL10, RPL18, RPL8, PML, TYSND1, THOC6, NPRL2, MAF1, OCEL1, TRIR, ICAM1, RPS15, TBCC, IRF1, AIP, HES7, OGFR,
PSME2P2, ABTB1, SDF2, NME3, MOV10, CLEC11A, RPL36, NDUFV1, EIF3FP3, TRMT1, SYNGR2, POLR2L, TMEM53, RPP25L, FSD1, UROD, FLOT1, MRPS34, TRAPPC1, UBXN11, WDR18, DHX58, MRPL38, ETV4, DRG2,
USP18, OXA1L, RPL7A, CNP, COASY, MAP1LC3B2, CNNM1, TRAF2, RIGI, TUFM, CLIC6, RPS16, KLHDC3, GCK, ZNF444, GPS1, HEXIM2, PSME1, MUTYH, MTUS2, RAB34, HSF1, FGF20, IL4I1, GTPBP1,
CXCL10, ST3GAL4, SPR, GPSM3, NTHL1, CHCHD10, SLC25A1, SIRPAP1, UBOX5, HLA-C, CREB3L4, TOP3BP1, TM7SF2, TRMT2A, ATP5MC2, GCH1, OAS3, HMG20B, RRAD, UCK1, GSTP1, NOD2, PEX16, TCEAL7, NOB1,
RPS28, INPP5D, PIN1, AEN, PRDX2, SLC27A2, ERGIC3, RBM4, CIMAP1B, MAP3K11, MPG, PNKD, PIH1D1, GRTP1, TYMP, TSEN34, SAP30BP, C1QTNF1, GPX1, ETHE1, OTP, SDHA, RPIA, PLTP, RFX5
